hsa-miR-4450
Homo sapiens, Harmonizome dataset TargetScan Predicted Nonconserved microRNA Targets

Link: http://www.targetscan.org/cgi-bin/targetscan/vert_70/targetscan.cgi?mirg=hsa-miR-4450
Set type: microRNA
Association: target gene-microRNA associations predicted using nonconserved miRNA seed sequences
Measurement: association by computational motif search

Genes (310):
ARID4A, PAPLN, SULT1C2, TUBB, ZMAT2, ANKEF1, KCNJ8, SLC38A9, TMEM95, PBRM1, EIF4A2, VPREB1, PIK3CA, MAML1, NHSL1, ZNF74, NEMP2, MAPDA, C3orf36, SEMA5A, HEATR1, FLYWCH1, KPNA5, ACVR2A, SLC17A2,
CPE, SMC1A, PKP2, C12orf71, TGFBRAP1, YARS1, RPS6KA6, PDGFRA, CDK9, ITPK1, SLC25A23, HLA-DOB, RIGI, SIGLEC8, DMRTC2, ZNF132, ATP6V1B2, NIPAL4, TNNI2, WDFY3, ARMH3, SPTY2D1, PAH, MYO18B, CCDC87,
GYPE, SLC39A8, DCN, RGS16, ZSCAN29, SETD6, SCUBE2, ZNF619, CD37, SYDE1, SPOP, CPPED1, HNRNPUL1, GOLT1A, LRRC38, ZNF706, NANOS1, WDR89, KCNIP4, IL4R, CDHR1, MYO15A, DIPK2B, PRSS12, NCOA7,
STS, RBM28, CTPS1, MRPL22, TAFA3, RAX2, FOXN2, TMEM18, GPX5, FCRLA, URB1, ADPGK, KRTAP17-1, KBTBD13, TNFSF10, WARS2, SMIM29, ARGFX, RARG, PKDREJ, DDTL, PLEKHB1, UBE2W, CP, FAM13A,
TTN, FXYD3, MIPOL1, RHOJ, SLC19A3, MKS1, MMP9, COG5, ZNF664, UBAP2, CSGALNACT2, KRT5, FLJ44635, CELF6, TRIM50, ABCC12, BEND6, LYN, ATP5MC3, MCM6, NAT8, BANF1, DPP9-AS1, DNMT1, VSIG1,
DHRS11, IFIT5, NTRK2, TP53RK, RAPGEF4, KRT77, IMP3, KCNH8, PDYN, IRAK4, MAB21L4, SLC1A2, INPP5F, ADGRG2, NLE1, SYT14, TBC1D5, TTC23, SPIB, NAT8B, MMRN2, GPR4, AKAP12, ZNF589, FGR,
BTN2A2, ATP6V0A1, ZP4, RUFY3, IQSEC1, INSM2, SLC6A2, EHBP1, MYBPC2, SNX6, DCUN1D2, XKR9, PPP1CB, GOSR2, XXYLT1, OOEP, TAF1L, GZMH, MEX3D, CXorf38, RGMB, EFCAB5, PPIF, GALNT11, MORN4,
GTF2H5, UTP25, DNAJC15, ABTB2, CNGB3, MACROD2, UNC5C, IPO11, SEC23IP, SASH3, PPP1R10, SRSF4, TAC3, ARHGEF7, FXN, PAFAH1B2, DISC1, PDCD7, ENOX2, FAM177B, SPHKAP, ACAD8, BHLHE41, SLC25A38, HR,
SPATA6L, ACTN1, SKA2, MTCH1, TP63, FKBP7, DKC1, MTHFSD, BTN2A1, HABP2, MYADML2, CADPS2, LRRTM3, F9, TOR1B, LRTOMT, IL1B, FOXK2, ANP32E, TRPC6, LRRC34, EN2, ALOXE3, CSF1R, SUPT3H,
ZFHX2, HSF2BP, IGFL3, CEBPG, DLC1, TBX6, WDPCP, CENPL, CISH, RPS27L, CXCL12, PFN2, TLE4, DAXX, PGM3, RBM7, WTAP, TNFAIP1, NPM1, PALS1, ABCD2, CLEC14A, BRD4, GCSAML, CFAP418,
UPP1, YWHAB, OSER1, ZNF185, UPP2, PDE6A, GJC3, G6PC2, TADA3, HMBOX1, ZFAND3, MACROH2A1, PLPP5, ZFP36, KDSR, PDP1, BCL2L13, TPP1, MAGI3, MKX, TMEM218, STMN2, SPEN, CALM1, WDR20,
ZNF648, FBXO31, URGCP-MRPS24, BAIAP2, ZFYVE9, OAZ1, ADGRA3, CDH4, HSD17B11, YDJC, TMPRSS11E, APOL2, MIS12, TEX15, LIN54, MMP13, NCAPH, SCAF11, NUDT16, PPIC, MTAP, LYPD6, ST3GAL2, HEXIM1, ASB11,
ZBTB7B, LTBP1, CDH1, RHOV, HK2, MPRIP, AFTPH, HFE, MAP2, CYP4V2
